Chlamydia
Homo sapiens, Enrichr library Jensen DISEASES

Set type: genes associated with a disease
Resource: http://diseases.jensenlab.org/

Genes (19):
CD40LG, CD79A, CPN1, CRP, CXCL8, ESCO2, EXTL3, HSPD1, IFNG, IL10, IL1B, MRAP, NAT9, PHB2, RAB39A, SUGP2, TET1, TLR2, TNF
